ZBTB44 (zinc finger and BTB domain containing 44)
Homo sapiens, ChEA3 tissue library, colon

Content: genes co-expressed with the factor in samples of this tissue

Co-expressed genes (300):
RSF1, FBXW2, ZNF106, TMEM245, PIK3CA, DNAJB14, MKLN1, ANKIB1, ZBTB41, CDON, HLCS, CDS2, YY1, HIPK3, ZNF623, LNPEP, CEP350, TASOR, ERCC6L2, CEP192, CDC40, RAB3GAP2, TCEANC, ESYT2, UBR1,
CLASP2, TUBE1, ZFX, SMAD4, MOB1B, PURA, RSBN1, ARHGEF12, ZYG11B, DLG2, ZNF658B, ZNF680, NEK4, GAPVD1, TTBK2, VPS41, TGFBR1, EEF1A1P6, POLR2M, UBN2, ACAP2, PRKCE, RBM43, DENND5B, LATS1,
RB1CC1, NSD1, PIK3C2A, MIGA1, FEM1B, PCNX1, SPATA7, FAM20B, WDFY3, DPY19L1P1, SETDB1, APPL1, BBX, BMPR1A, RO60, ARHGAP5, SPAST, NR2C2, TOGARAM1, ZZZ3, TCAM1P, SUMO4, NF1P9, MAP3K2, CROCCP3,
KLHL24, LRRC37B, SHMT1P1, SBNO1, DGKE, JMY, ZNF12, BRAF, STAG1, KCTD18, SYCE2, ZMYM2, DCAF16, LRRC58, ATG2B, TBL1XR1, CEP83, KDM5A, VPS54, TULP4, IGF1R, ZNF561, UBR2, DDHD2, LRRC37A16P,
UBXN7, LRRC37A17P, FNIP1, UBE2Q2, TAPT1, KIF13A, AQR, FBXL4, MORC3, KLF12, TPP2, RP11-61N20.3, MPHOSPH8, NPM1P29, MFN1, ZNF33B, CEP120, PPP4R2, FGD6, SOS2, RFC1, TMEM170B, CDK13, ZNF652, ATRX,
UBE3A, THUMPD3P1, NEK9, LSM11, BIRC6, HERC1, TMTC2, ZNF638, MED13, GPLD1, OR6R2P, KIAA1143, CPSF2, EIF4B, MC5R, TNRC6B, DIP2C, MYO9A, SCAF11, ELP1, SEPHS1P6, CRYBG3, DDI2, TMED8, C3orf70,
SLC2A3P4, DMXL1, CUL5, EVI5, RYK, RANBP2, ZKSCAN8, CTD-2158P22.1, KLHL36, UBE2W, YEATS2, RP11-130L8.3, EEF1A1P31, USP31, TEX101, CNOT6LP1, MLH3, STYX, HEATR5B, HELZ, LMBR1, RPS7P1, COG5, USP24, SETX,
RP11-566K19.5, PRKX, OPA1, VKORC1L1, RBM27, RP5-892F13.2, BLZF2P, SNX27, RICTOR, HOXB4, CNOT6L, ARID2, ZC3H6, VCPIP1, KPNA4, MOB1A, GTF2I, TRIM24, EFCAB7, CTC-359D24.3, TRIP11, RP11-270C12.3, MEMO1, SYDE2, MYCBP2,
RPL6P27, ARPP19, NEMP2, SIMC1, ZNF74, BANF1P3, PCM1, RPS7P11, YPEL1, MTPAP, EXOC5, CEP97, CDK19, NIN, MGA, DENND11, ATF7IP, SMCHD1, PRDM6, RPL32P3, ASXL2, LNPK, NBAS, RP11-492D6.3, TAOK1,
SNTB2, SENP6, ATL3, MATR3, MAN1A2, PDS5A, FYTTD1, ANGEL2, ZNF148, CHD6, SNX25P1, ZBED6, NOTCH2, FMR1, CEP57, GTF2A1L, NOTO, AC078899.1, FANCM, ZNF780B, RP11-231C18.3, OTULIN, EPC2, CCP110, NF1,
BLTP3A, USP47, NCKAP1, FAM185BP, NIPBL, VPS13C, TRPM7, PARD3, HECTD1, DENND4A, SMAD5, ATG14, PCF11, PDK3, FBXO30, KRIT1, AKAP11, RC3H2, LVRN, ASH1L, TTC3, DIS3, VIRMA, ZBTB37, RLIM,
PAN3, ZNF699, ICE2, CEP44, CHD9, PPP6R3, SESTD1, GUSBP2, PURB, PPP1CB, RIF1, CAMSAP2, TRIM4, FZD3, KCNA2, HDAC4, NT5DC3, RP11-437B10.1, GDF10, FAM149B1, CH17-64J14.4, PTEN, THAP12, TMEM64, RPL21
